ache, low back; acute disease; low back pain; pain; sciatica
Homo sapiens, Harmonizome dataset GAD Gene-Disease Associations

disease cluster belonging to disease group other (Genetic Association Database)

Set type: disease
Association: gene-disease associations curated from genetic association studies
Measurement: genetic association by data aggregation from genome-wide association and other genetic association studies

Genes (13):
- DRD2 (dopamine receptor D2)
- GABRA2 (gamma-aminobutyric acid type A receptor subunit alpha2)
- ADRA2A (adrenoceptor alpha 2A)
- HTR2A (5-hydroxytryptamine receptor 2A)
- TAC1 (tachykinin precursor 1)
- GABRB1 (gamma-aminobutyric acid type A receptor subunit beta1)
- HTR1A (5-hydroxytryptamine receptor 1A)
- CHRM1 (cholinergic receptor muscarinic 1)
- CNR1 (cannabinoid receptor 1)
- GLRA1 (glycine receptor alpha 1)
- GCH1 (GTP cyclohydrolase 1)
- ADRA2C (adrenoceptor alpha 2C)
- ADRA1A (adrenoceptor alpha 1A)
